# NLRP3 inflammasome complex

Organism: Rattus norvegicus
Source: Gene Ontology annotations
Aspect: cellular component
Evidence codes: IBA biological aspect of ancestor; IEA electronic annotation; ISO sequence orthology; ISS sequence or structural similarity

An inflammasome complex that consists of three components, NLRP3 (NALP3), PYCARD and caspase-1. It is activated upon exposure to whole pathogens, as well as a number of structurally diverse pathogen- and danger-associated molecular patterns (PAMPs and DAMPs) and environmental irritants. Whole pathogens demonstrated to activate the NLRP3 inflammasome complex include the fungi Candida albicans and Saccharomyces cerevisiae, bacteria that produce pore-forming toxins, including Listeria monocytogenes and Staphylococcus aureus, and viruses such as Sendai virus, adenovirus, and influenza virus.

Genes annotated directly (8):
- Casp1 (caspase 1): part of, ISS; IBA; ISO
- Nlrp3 (NLR family, pyrin domain containing 3): part of, IBA; IEA; ISO
- Dhx33 (DEAH-box helicase 33): part of, IEA; ISO
- Ddx3x (DEAD-box helicase 3, X-linked): part of, IEA; ISO
- Nlrp1b (NLR family, pyrin domain containing 1B): part of, IBA
- Nlrp1a (NLR family, pyrin domain containing 1A): part of, IBA
- Gsdmd (gasdermin D): part of, ISO
- Pycard (PYD and CARD domain containing): part of, IBA; IEA; ISO

Identifier: GO:0072559
Synonyms: NALP3 inflammasome complex
Parent terms: is a canonical inflammasome complex
